Renal artery stenosis
Homo sapiens, Human Phenotype Ontology gene annotations

The presence of stenosis of the renal artery.

Identifier: HP:0001920
Synonyms: Narrowing of kidney artery
Parent terms: is a Abnormal renal artery morphology; is a Arterial stenosis

Genes with this phenotype in their diseases (26):
- VHL (von Hippel-Lindau tumor suppressor): pheochromocytoma (OMIM:171300)
- ELN (elastin): Williams-Beuren syndrome (OMIM:194050, occasional)
- STAT1 (signal transducer and activator of transcription 1): STAT1-related autoimmune enteropathy and endocrinopathy-susceptibility to chronic infections syndrome (ORPHA:391487, frequent)
- VAC14 (VAC14 component of PIKFYVE complex): Yunis-Varon syndrome (ORPHA:3472, occasional)
- HLA-B (major histocompatibility complex, class I, B): Takayasu arteritis (ORPHA:3287, frequent)
- MAX (MYC associated transcriptional regulator X): pheochromocytoma (OMIM:171300)
- MLXIPL (MLX interacting protein like): Williams-Beuren syndrome (OMIM:194050, occasional)
- LDLRAP1 (low density lipoprotein receptor adaptor protein 1): Homozygous familial hypercholesterolemia (ORPHA:391665, frequent)
- FIG4 (FIG4 phosphoinositide 5-phosphatase): Yunis-Varon syndrome (ORPHA:3472, occasional)
- YY1AP1 (YY1 associated protein 1): grange syndrome (OMIM:602531)
- APOB (apolipoprotein B): Homozygous familial hypercholesterolemia (ORPHA:391665, frequent)
- JAG1 (jagged canonical Notch ligand 1): Alagille syndrome due to a JAG1 point mutation (OMIM:118450, 2/187)
- ABCC6 (ATP binding cassette subfamily C member 6): arterial calcification, generalized, of infancy, 1 (OMIM:208000, 1/1)
- LDLR (low density lipoprotein receptor): Homozygous familial hypercholesterolemia (ORPHA:391665, frequent)
- NF1 (neurofibromin 1): neurofibromatosis type 1 (OMIM:162200, 4/641); 17q11 microdeletion syndrome (ORPHA:97685, occasional)
- ENPP1 (ectonucleotide pyrophosphatase/phosphodiesterase 1): arterial calcification, generalized, of infancy, 1 (OMIM:208000, 1/1)
- GEMIN4 (gem nuclear organelle associated protein 4): neurodevelopmental disorder with microcephaly, cataracts, and renal abnormalities (OMIM:617913, 1/3)
- PCSK9 (proprotein convertase subtilisin/kexin type 9): Homozygous familial hypercholesterolemia (ORPHA:391665, frequent)
- MLX (MAX dimerization protein MLX): Takayasu arteritis (ORPHA:3287, frequent)
- RET (ret proto-oncogene): pheochromocytoma (OMIM:171300)
- TMEM127 (transmembrane protein 127): pheochromocytoma (OMIM:171300)
- KIF1B (kinesin family member 1B): pheochromocytoma (OMIM:171300)
- ABCG8 (ATP binding cassette subfamily G member 8): Homozygous familial hypercholesterolemia (ORPHA:391665, frequent)
- IL12B (interleukin 12B): Takayasu arteritis (ORPHA:3287, frequent)
- POU3F4 (POU class 3 homeobox 4): Xq21 microdeletion syndrome (ORPHA:1435, occasional)
- ABCG5 (ATP binding cassette subfamily G member 5): Homozygous familial hypercholesterolemia (ORPHA:391665, frequent)

Genes in whose patients this phenotype was looked for and not seen (1):
- EMILIN1 (elastin microfibril interfacer 1): arterial tortuosity-bone fragility syndrome (OMIM:620908, 0/6)
